Organism: Caenorhabditis elegans
Source: Alliance of Genome Resources disease annotations
Evidence codes: IEA electronic annotation

Associated genes (1):
- daf-7 (Dauer larva development regulatory growth factor daf-7): implicated via orthology, IEA based on MSTN (Hsa), Mstn (Mmu)

Disease: myostatin-related muscle hypertrophy
A muscle tissue disease characterized by increased muscle bulk and strength that has material basis in homozygous mutation in the MSTN gene on chromosome 2q32.2.
Identifier: DOID:0111072
Synonyms: MSLHP; MSTN-RELATED CONDITION; muscle hypertrophy syndrome
Parent terms: is a muscle tissue disease; is a Hypertrophy
